# autosomal dominant nonsyndromic deafness 4A

Organism: Danio rerio
Source: Alliance of Genome Resources disease annotations
Evidence codes: IEA electronic annotation

An autosomal dominant nonsyndromic deafness that is characterized by postlingual onset with flat or gently sloping hearing audioprofiles and has material basis in mutation in the MYH14 gene on chromosome 19q13.33.

Associated genes (2):
- myh14 (myosin, heavy chain 14, non-muscle): implicated via orthology, IEA based on MYH14 (Hsa)
- si:dkey-250k15.7 (si:dkey-250k15.7): implicated via orthology, IEA based on Ceacam16 (Mmu)

Identifier: DOID:0110573
Synonyms: autosomal dominant deafness 4A; AUTOSOMAL DOMINANT NONSYNDROMIC HEARING LOSS 4A; DFNA4A
Parent terms: is a autosomal dominant nonsyndromic deafness
